Organism: Homo sapiens
Source: Human Phenotype Ontology gene annotations

Genes with this phenotype in their diseases (2):
- DKK1 (dickkopf Wnt signaling pathway inhibitor 1): Arnold-Chiari malformation type I (ORPHA:268882, frequent)
- FLNA (filamin A): frontometaphyseal dysplasia 1 (OMIM:305620)

Phenotype: Anteriorly placed odontoid process
Anterior mislocalization of the dens of the axis.
Identifier: HP:0004608
Parent terms: is a Abnormal odontoid process morphology
